WIZ (Homo sapiens): relations recorded in curated interaction databases

WIZ interacts with ACTC1 (BioGRID) [PMID 30890647]; APBA1 (BioGRID) [PMID 33961781]; APC (IntAct/BioGRID) [PMID 26496610]; APEX1 (BioGRID) [PMID 34079125]; AR (IntAct/BioGRID) [PMID 33640491, 35785414]; ARL4D (BioGRID) [PMID 35844135]; ASF1A (BioGRID) [PMID 34079125]; ATG9A (BioGRID) [PMID 34369648]; B2M (IntAct) [PMID 28169297]; BAG2 (BioGRID) [PMID 33961781]; BCAR1 (BioGRID) [PMID 33001583]; BIRC7 (BioGRID) [PMID 26186194]; BOP1 (BioGRID) [PMID 35271311]; BRCA1 (BioGRID) [PMID 25184681]; BRD2 (BioGRID) [PMID 31753913]; BRD3 (BioGRID) [PMID 31753913]; C17orf49 (BioGRID) [PMID 26496610]; C8orf33 (IntAct/BioGRID) [PMID 21900206]; CALU (BioGRID) [PMID 35831314]; CBX1 (IntAct/BioGRID) [PMID 24981860, 26496610, 27705803, 35271311]; CBX3 (IntAct/BioGRID) [PMID 27705803, 33961781, 34079125]; CBX4 (IntAct/BioGRID) [PMID 26496610]; CBX5 (IntAct/BioGRID) [PMID 20562864, 24981860]; CCDC71 (BioGRID) [PMID 34780483]; CDC14B (IntAct/BioGRID) [PMID 27880917].
WIZ interacts with CDK8 (IntAct/BioGRID) [PMID 29568061]; CDKN1A (IntAct/BioGRID) [PMID 21900206]; CDY2A (BioGRID) [PMID 33961781]; CDY2B (BioGRID) [PMID 33961781]; CDYL (IntAct/BioGRID) [PMID 17967884, 26496610]; CDYL2 (IntAct/BioGRID) [PMID 26496610]; CENPA (BioGRID) [PMID 34079125]; CHAF1A (BioGRID) [PMID 24981860]; CHAF1B (BioGRID) [PMID 24981860]; CHAMP1 (BioGRID) [PMID 24981860]; CHD4 (BioGRID) [PMID 32744500]; CIC (BioGRID) [PMID 29844126]; CLNS1A (BioGRID) [PMID 35271311]; COIL (BioGRID) [PMID 34079125]; COPRS (IntAct/BioGRID) [PMID 26496610, 33961781]; COX8A (BioGRID) [PMID 34079125]; CRBN (BioGRID) [PMID 30385546]; CSNK2B (BioGRID) [PMID 35271311]; CTBP1 (IntAct/BioGRID/HPRD) [PMID 16702210, 17967884, 26186194, 28514442, 31041561, 33961781 and 2 more]; CTBP2 (BioGRID/HPRD) [PMID 16702210, 35271311]; CTSG (IntAct/BioGRID) [PMID 26186194, 28514442, 33961781]; CUL3 (BioGRID) [PMID 35563538]; DOK5 (IntAct/BioGRID) [PMID 25814554]; DOT1L (BioGRID) [PMID 35850772]; DSN1 (BioGRID) [PMID 24981860].
WIZ interacts with E2F1 (IntAct) [PMID 34591642]; EED (BioGRID) [PMID 24457600]; EHMT1 (IntAct/BioGRID/HPRD) [PMID 16702210, 24981860, 26344197, 26496610]; EHMT2 (IntAct/BioGRID/HPRD) [PMID 16702210, 21258344, 24981860, 26028330, 26496610, 27705803 and 1 more]; ELF5 (IntAct/BioGRID) [PMID 35140242]; ELK3 (IntAct/BioGRID) [PMID 35140242]; EN1 (IntAct/BioGRID) [PMID 35140242]; ESR1 (IntAct/BioGRID) [PMID 31527615]; ESR2 (BioGRID) [PMID 29509190]; EWSR1 (BioGRID) [PMID 24999758]; FBL (BioGRID) [PMID 34079125]; FBXW11 (BioGRID) [PMID 25515538]; FEV (IntAct/BioGRID) [PMID 35140242]; FGFR3 (IntAct) [PMID 34591642]; FOS (IntAct/BioGRID) [PMID 35140242]; FOXE1 (IntAct/BioGRID) [PMID 25609649]; FOXG1 (IntAct/BioGRID) [PMID 25609649]; GAGE2D (BioGRID) [PMID 33961781]; GAGE8 (BioGRID) [PMID 33961781]; GATA2 (IntAct/BioGRID) [PMID 35140242]; GATA3 (IntAct/BioGRID) [PMID 35140242]; GATA4 (BioGRID) [PMID 35182466]; H2AC11 (BioGRID) [PMID 33961781]; H2AC13 (BioGRID) [PMID 33961781]; H2AC15 (BioGRID) [PMID 33961781].
WIZ interacts with H2AC16 (BioGRID) [PMID 33961781]; H2AC17 (BioGRID) [PMID 33961781]; H2AX (BioGRID) [PMID 28242625]; H2AZ1 (BioGRID) [PMID 28242625, 33961781]; H2BC10 (BioGRID) [PMID 34079125]; H2BC21 (BioGRID) [PMID 35271311]; H2BC3 (BioGRID) [PMID 27248496]; H2BC4 (BioGRID) [PMID 34079125]; H2BC6 (BioGRID) [PMID 34079125]; H2BC7 (BioGRID) [PMID 34079125]; H2BC8 (BioGRID) [PMID 34079125]; H3-3A (BioGRID) [PMID 33961781, 36089195]; H3-3B (BioGRID) [PMID 33961781, 36089195]; H3C1 (IntAct/BioGRID) [PMID 29568061, 33961781, 34079125, 36089195]; H3C10 (IntAct/BioGRID) [PMID 29568061, 33961781, 34079125, 36089195]; H3C11 (IntAct/BioGRID) [PMID 29568061, 33961781, 34079125, 36089195]; H3C12 (IntAct/BioGRID) [PMID 29568061, 33961781, 34079125, 36089195]; H3C2 (IntAct/BioGRID) [PMID 29568061, 33961781, 34079125, 36089195]; H3C3 (IntAct/BioGRID) [PMID 29568061, 33961781, 34079125, 36089195]; H3C4 (IntAct/BioGRID) [PMID 29568061, 33961781, 34079125, 36089195]; H3C6 (IntAct/BioGRID) [PMID 29568061, 33961781, 34079125, 36089195]; H3C7 (IntAct/BioGRID) [PMID 29568061, 33961781, 34079125, 36089195]; H3C8 (IntAct/BioGRID) [PMID 29568061, 33961781, 34079125, 36089195]; H4C1 (BioGRID) [PMID 27248496, 30804502, 33961781]; H4C11 (BioGRID) [PMID 27248496, 30804502, 33961781].
WIZ interacts with H4C12 (BioGRID) [PMID 27248496, 30804502, 33961781]; H4C13 (BioGRID) [PMID 27248496, 30804502, 33961781]; H4C14 (BioGRID) [PMID 27248496, 30804502, 33961781]; H4C15 (BioGRID) [PMID 27248496, 30804502, 33961781]; H4C16 (BioGRID) [PMID 27248496, 30804502, 33961781]; H4C2 (BioGRID) [PMID 27248496, 30804502, 33961781]; H4C3 (BioGRID) [PMID 27248496, 30804502, 33961781]; H4C4 (BioGRID) [PMID 27248496, 30804502, 33961781]; H4C5 (BioGRID) [PMID 27248496, 30804502, 33961781]; H4C6 (BioGRID) [PMID 27248496, 30804502, 33961781]; H4C8 (BioGRID) [PMID 27248496, 30804502, 33961781]; H4C9 (BioGRID) [PMID 27248496, 30804502, 33961781]; HDAC1 (IntAct/BioGRID) [PMID 28514442, 33961781, 35271311]; HDAC2 (IntAct/BioGRID) [PMID 21258344, 35271311]; HECW2 (BioGRID) [PMID 24163370]; HMGA2 (BioGRID) [PMID 36835656]; HMGN5 (BioGRID) [PMID 35271311]; HNF1B (IntAct/BioGRID) [PMID 35140242]; HNF4A (IntAct/BioGRID) [PMID 35140242]; HSPA2 (BioGRID) [PMID 33961781]; IFIH1 (IntAct) [PMID 29251827]; IKZF5 (IntAct/BioGRID) [PMID 28514442, 33961781]; KIF3B (BioGRID) [PMID 35831314]; KLF12 (IntAct/BioGRID) [PMID 35140242]; KLF16 (IntAct/BioGRID) [PMID 35140242].
WIZ interacts with KLF3 (IntAct/BioGRID) [PMID 35140242]; KLF8 (IntAct/BioGRID) [PMID 35140242]; L3MBTL1 (IntAct/BioGRID) [PMID 28514442, 33961781]; LHX1 (IntAct/BioGRID) [PMID 35140242]; LHX2 (IntAct/BioGRID) [PMID 35140242]; LMNA (BioGRID) [PMID 34079125]; LRIF1 (BioGRID) [PMID 24981860]; LRWD1 (BioGRID) [PMID 31160578]; MACROH2A1 (BioGRID) [PMID 28242625]; MAX (IntAct/BioGRID) [PMID 25609649]; MEN1 (BioGRID) [PMID 35850772]; MIER1 (IntAct/BioGRID) [PMID 26496610]; MIER2 (IntAct/BioGRID) [PMID 26186194, 28514442, 33961781]; MIER3 (IntAct/BioGRID) [PMID 26496610]; MIS12 (BioGRID) [PMID 24981860]; MYB (IntAct/BioGRID) [PMID 35140242]; MYOD1 (IntAct/BioGRID) [PMID 35140242]; NAA40 (BioGRID) [PMID 33916271]; NCL (IntAct/BioGRID) [PMID 30021884]; NFIA (IntAct/BioGRID) [PMID 35140242]; NFIC (IntAct/BioGRID) [PMID 35140242]; NFIX (IntAct/BioGRID) [PMID 35140242]; NHLH1 (IntAct/BioGRID) [PMID 35140242]; NOTCH1 (IntAct/BioGRID) [PMID 23022380]; NSL1 (BioGRID) [PMID 24981860].
WIZ interacts with NUMA1 (BioGRID) [PMID 35271311]; NUP50 (BioGRID) [PMID 34079125]; NXF1 (BioGRID) [PMID 29395067]; OSGEP (IntAct/BioGRID) [PMID 21900206]; PARP1 (BioGRID) [PMID 34079125]; PAX6 (IntAct/BioGRID) [PMID 35140242]; PIN1 (IntAct/BioGRID) [PMID 21900206]; PKNOX1 (IntAct) [PMID 35914814]; PLEKHA4 (BioGRID) [PMID 31091453]; PMF1 (BioGRID) [PMID 24981860]; PNMA2 (BioGRID) [PMID 33961781]; POGZ (BioGRID) [PMID 24981860]; POLR1E (IntAct/BioGRID) [PMID 26496610, 34079125]; POLR1G (BioGRID) [PMID 34079125]; POLR3C (BioGRID) [PMID 35831314]; PRH1 (BioGRID) [PMID 24981860]; PRH2 (BioGRID) [PMID 24981860]; PRMT1 (BioGRID) [PMID 34728620]; PRPF31 (BioGRID) [PMID 26496610]; PYHIN1 (BioGRID) [PMID 28077445]; RARRES1 (BioGRID) [PMID 33961781]; RC3H1 (BioGRID) [PMID 26170170]; RCC1 (IntAct/BioGRID) [PMID 21900206]; RGS12 (BioGRID) [PMID 33961781]; RICTOR (IntAct/BioGRID) [PMID 17461779, 35973513].
WIZ interacts with RIOK1 (IntAct/BioGRID) [PMID 32707033]; RNF123 (BioGRID) [PMID 29676528]; RNF2 (BioGRID) [PMID 24457600]; RPP14 (IntAct/BioGRID) [PMID 21900206]; RPP30 (IntAct) [PMID 26496610]; RPS10 (IntAct/BioGRID) [PMID 21900206]; RPS6 (BioGRID) [PMID 34079125]; RPS9 (IntAct) [PMID 17461779]; SIRT6 (IntAct/BioGRID) [PMID 28514442]; SLX4 (BioGRID) [PMID 37071664]; SMARCAD1 (BioGRID) [PMID 21549307]; SMN1 (IntAct/BioGRID) [PMID 21900206]; SMN2 (IntAct/BioGRID) [PMID 21900206]; SNRNP40 (BioGRID) [PMID 37689310]; SNW1 (IntAct/BioGRID) [PMID 20467437]; SOX15 (IntAct/BioGRID) [PMID 35140242]; SOX17 (IntAct/BioGRID) [PMID 35140242]; SOX2 (IntAct/BioGRID) [PMID 28794006, 35140242]; SOX7 (IntAct) [PMID 35016035]; SP7 (IntAct/BioGRID) [PMID 35140242]; STAU1 (BioGRID) [PMID 36232890]; SUV39H1 (IntAct/BioGRID) [PMID 23455924]; SUV39H2 (IntAct/BioGRID) [PMID 23455924]; TBXT (IntAct/BioGRID) [PMID 35140242]; TEAD1 (IntAct/BioGRID) [PMID 35140242].
WIZ interacts with TERF2IP (BioGRID) [PMID 34079125]; TFAM (BioGRID) [PMID 32877691]; TFAP4 (BioGRID) [PMID 19505873]; TIPARP (BioGRID) [PMID 35439318]; TK1 (IntAct/BioGRID) [PMID 21900206]; TLX1 (IntAct/BioGRID) [PMID 35140242]; TLX2 (IntAct/BioGRID) [PMID 35140242]; TLX3 (IntAct/BioGRID) [PMID 35140242]; TOP3B (BioGRID) [PMID 35748872]; TRIM10 (IntAct/BioGRID) [PMID 26186194, 28514442, 33961781]; TRIM67 (BioGRID) [PMID 36215168]; TSC22D1 (IntAct/BioGRID) [PMID 21900206]; TUBG1 (IntAct/BioGRID) [PMID 26496610]; UACA (IntAct/BioGRID) [PMID 26496610]; USP45 (IntAct/BioGRID) [PMID 26496610]; VSX1 (IntAct/BioGRID) [PMID 35140242]; WDR77 (IntAct/BioGRID) [PMID 26496610]; XAGE2 (IntAct/BioGRID) [PMID 28514442, 33961781]; XAGE3 (IntAct/BioGRID) [PMID 28514442, 33961781]; XRCC6 (BioGRID) [PMID 30585729]; YY1 (IntAct/BioGRID) [PMID 35140242, 35271311]; ZBTB1 (BioGRID) [PMID 24657165]; ZBTB46 (IntAct/BioGRID) [PMID 26186194, 28514442, 33961781]; ZC3H4 (BioGRID) [PMID 22939629]; ZNF330 (BioGRID) [PMID 34079125].
WIZ interacts with ZNF462 (IntAct/BioGRID) [PMID 27705803, 28514442, 33961781]; ZNF644 (IntAct/BioGRID) [PMID 24981860, 26496610]; ZRANB1 (BioGRID) [PMID 35944360].